Gene list: MP_INCREASED_RESPONSE_TO_LEPTIN
Species: Mus musculus
Database: MSigDB 2026.2.Mm, Mammalian Phenotype Ontology
Description: greater than the expected ability of leptin to modulate energy intake and energy expenditure
Exact source: MP:0014440

Members (5):
- Clstn3 (calsyntenin 3)
- Socs3 (suppressor of cytokine signaling 3)
- Cnr1 (cannabinoid receptor 1)
- Crebbp (CREB binding protein)
- Gal (galanin and GMAP prepropeptide)
